# C2BBE1

Organism: Homo sapiens
Source: Harmonizome dataset Achilles Cell Line Gene Essentiality Profiles
Set type: cell line
Association: gene-cell line associations by sensitivity of cell line to gene knockdown
Measurement: relative cell proliferation

The C2BBe1 (brush border expressing) cell line was cloned in 1988 from the Caco-2 cell line by limiting dilution. (BRENDA Tissue and Enzyme Source Ontology, BTO_0005156)

Increased fitness (215):
ZNF329, IKZF4, CCL24, NID1, NR3C1, TSC22D4, CAPN12, PRSS35, TMPRSS13, MOB3A, ZNF449, ERF, APAF1, MT3, NDUFB9, EMX1, CASP2, IL3RA, HPD, RGS4, PKD2L2, COL5A2, UGT2B4, PIR, SLC25A33,
FBXL2, DUXA, NSRP1, PLAG1, PPP4R1L, DCST1, EFNA3, ADGRL2, DRAP1, PIP4K2C, SLC25A27, CETP, ADAM28, INSR, SMARCA5, LAMA3, BIRC6, RASGRP2, BCAT1, SLITRK4, PLA2G6, GABRB2, IL16, TASP1, EXOC2,
DPM1, LY75-CD302, TLE3, PTBP3, PDHA1, BBX, CYP11B2, IDH1, RACGAP1, CLDN3, IDH3B, ALX3, UGT2B28, ADGRG5, TMED7, TNFRSF8, YBX1, ALDH8A1, ICAM4, ADA2, SLCO2A1, ZNF333, GPX4, GABRB3, DCHS2,
SLC71A2, LYPLAL1, PDGFRA, TAS2R10, DEFA3, VHLL, HSF1, GLP1R, MTM1, ENAH, ERCC6L, ACSM1, RASSF2, FOXK1, PARP12, MTNR1B, USP13, ZC3HC1, IL26, ITGA6, TXN, BRCC3, WFDC11, KCNE4, COX8A,
CDH20, ATXN3, TAS2R4, SOX10, HS6ST2, KCNJ9, DPP6, ST6GALNAC2, NCR1, OR4K17, ADGRD2, GRIN2A, TMEM126B, MS4A6E, SSB, DUS1L, GPR142, REG3A, PPM1M, ANKFY1, PIK3R1, SLC25A23, CTPS2, ATG4B, WNT2B,
PMS2, PSIP1, MAPKAP1, TNFRSF19, PLPP2, CHD1, ITGA2B, CEACAM1, NDUFA8, ERCC1, PAPOLG, ADAMTS18, RNF144A, ABHD10, DDX21, GDPD5, SLC35E2B, TRIP4, WWP2, NELL1, POC1A, SLC2A4, RAB11FIP3, TRAIP, ECI2,
RABGGTA, MS4A6A, ZNF792, PREB, SLC6A7, RBM39, ENPP3, OVCA2, PIR-FIGF, OTUB2, ELF1, IL13, RAP2C, LEPROT, RPE, MED28, KRTAP5-2, FOXA1, RNF25, ATIC, FOXA3, MMP26, RNF130, MTHFD1L, MTCH2,
PPP1R9A, EFNB2, APOBEC3F, TRPM1, MAP3K7, SLC7A5, TRNT1, KLK1, PDHA2, TRAF4, HNRNPA2B1, MED1, ARL3, LSAMP, CLDN8, AZIN1, APPBP2, IL1B, CHI3L1, ABCC8, SMC2, SMAD2, SERPINB2, CDC14C, KIR2DS1,
PRKD3, CLK2P1, RASL10A, PON1, SMS, GOPC, HCCS, ADAM12, SDK1, PDCD4, AP3S2, RBP2, ITGAM, CPPED1, IL22

Decreased fitness (214):
CYSLTR1, TEX30, IKZF5, BCAS2, APOBEC3H, CCL26, SLC35B4, SF3A3, RAP1B, S100A7A, PHKG2, JUP, FOXB1, TMPRSS4, SMAD5, SLC30A8, PGP, FZD8, DNAJC12, ZNF546, ADAMTS16, BGLAP, IL17C, DRG2, PRKCSH,
IRF1, LRSAM1, CBL, PNP, AKAP10, ACADL, DMBX1, SLC39A4, RIT1, KIT, SPARC, BUB1, RASGEF1C, DEFB1, JUNB, NDUFB2, GRINA, OTUD7B, TK1, KNDC1, THOC6, DDX31, SLC35D4, HPGDS, TP53RK,
ECEL1, ST8SIA6, PDE6A, P2RX7, ALKBH7, MPPE1, LOC729739, NXF3, APLP1, AGTRAP, MOCS3, TRPM6, MYH9, ACR, HES6, COX6B2, RAPGEF1, KAT14, SLC5A11, FOXE3, SLC26A1, TSHZ3, S1PR3, LAMA2, ST13P4,
ARF4, TRIM63, RNF7, RAB40B, SLC25A15, VEZF1, EMP2, XYLT2, ARF1, FXR2, FFAR3, BRPF3, STK32A, WFDC12, RAX2, PRR15L, UBR1, DNAJB11, GSC, RPS6KC1, PSMD8, KCNJ10, H2AB2, LRPPRC, ZNF430,
DBH, C5AR1, EGR3, CTNNB1, CLK3, GADD45G, PRTN3, GH1, SPATA8, AIFM3, WNT7B, FAM13A, RXRB, TMED7-TICAM2, ZNF92, CCNL1, MAPKBP1, RICTOR, RAPH1, EIF4B, CERS5, ZFAND3, TIRAP, CPN1, PNPLA8,
SGPL1, ZNF655, KLF15, ELMO2, LRP11, IDS, OGT, TOX2, SLAMF7, PRPF38B, ELL, ATP6V1C2, DYNLT3, PGRMC2, MKX, CHD8, CDH3, CDX4, LILRB1, MYCBP2, FBXO11, FPGT, SHC1, GNAI2, ACTB,
EHHADH, AFG3L1P, LTBR, IGF2, USP17L5, AATF, DDAH1, SLC28A1, RAC1, THNSL1, G6PC2, CTSG, UGT2A1, PIAS4, B3GNT4, ANXA3, INPP5A, FBXL19, GGH, DRD4, ABCC11, ZNF780B, RHOV, C4BPB, SRP9,
PHKA1, BMP3, LOC256374, TUBA3C, DTX1, BMP2, GPR135, BCAP29, CDKL4, SULT2A1, CKS2, CYP2W1, ATP2C1, PRSS2, RGR, ZNF702P, PSMD13, CYB561, L3MBTL1, ATP5PB, PLEKHA5, CHRM4, LOC442028, NFKBIA, TNFRSF10D,
ZNF275, PTPN11, SLCO4A1, SLC9A5, OR3A1, FOXD4L4, NRIP1, CELF3, GPR27, SERPINA6, HLA-C, GFOD2, MCM4, MBD3
